Organism: Caenorhabditis elegans
Source: Gene Ontology annotations
Aspect: biological process
Evidence codes: IEA electronic annotation; IMP mutant phenotype

Genes annotated directly (4):
- pdk-1 (3-phosphoinositide-dependent protein kinase 1): involved in, IMP PMID:28632756
- atf-7 (Transcription factor atf-7): involved in, IMP PMID:28632756
- mtl-1 (Metallothionein-1): involved in, IMP PMID:28632756
- pmk-1 (Mitogen-activated protein kinase pmk-1): involved in, IMP PMID:28632756; IEA

Further genes annotated to more specific terms (12):
cdf-1 cdf-2 clp-1 cpna-3 cpna-4 cpna-5 gem-4 hmt-1 nra-1 pcs-1 sbp-1 sur-7

GO term: cellular response to metal ion
Any process that results in a change in state or activity of a cell (in terms of movement, secretion, enzyme production, gene expression, etc.) as a result of a metal ion stimulus.
Identifier: GO:0071248
Synonyms: cellular response to metal
Parent terms: is a response to metal ion; is a cellular response to chemical stimulus
Child terms with annotated genes: cellular response to cadmium ion (2); cellular response to calcium ion (6); cellular response to zinc ion (4)
